negative regulation of phosphorylation
Caenorhabditis elegans, Gene Ontology annotations

Any process that stops, prevents or decreases the rate of addition of phosphate groups to a molecule.

Identifier: GO:0042326
Synonyms: down regulation of phosphorylation; down-regulation of phosphorylation; downregulation of phosphorylation
Parent terms: is a regulation of phosphorylation; is a negative regulation of phosphate metabolic process
Regulates: negatively regulates phosphorylation
Child terms with annotated genes: negative regulation of protein phosphorylation (2)
Aspect: biological process
Evidence codes: IDA direct assay

Genes annotated directly (1):
- lem-4 (Ankyrin repeat and LEM domain-containing protein 2 homolog): involved in, IDA PMID:22770216

Further genes annotated to more specific terms (2):
pie-1 vhp-1
